GO term: regulation of chemotaxis
Species: Homo sapiens
Database: Gene Ontology annotations
Description: Any process that modulates the frequency, rate or extent of the directed movement of a motile cell or organism in response to a specific chemical concentration gradient.
Identifier: GO:0050920
Parent terms: is a regulation of response to external stimulus; is a regulation of locomotion
Regulates: regulates chemotaxis
Child terms with annotated genes: regulation of leukocyte chemotaxis (116); positive regulation of chemotaxis (135); negative regulation of chemotaxis (40); regulation of negative chemotaxis (4); regulation of positive chemotaxis (23); regulation of smooth muscle cell chemotaxis (8); regulation of axon guidance (10); regulation of cell chemotaxis to fibroblast growth factor (10); regulation of astrocyte chemotaxis (2); regulation of endothelial cell chemotaxis (24)
Aspect: biological process
Evidence codes: IDA direct assay; IEA electronic annotation; IMP mutant phenotype; ISS sequence or structural similarity; NAS non-traceable author statement; TAS traceable author statement

Genes annotated directly (12):
- CXCL8 (C-X-C motif chemokine ligand 8): involved in, NAS PMID:37433790
- PLXNA3 (plexin A3): involved in, IEA
- C5 (complement C5): involved in, IEA
- P2RY12 (purinergic receptor P2Y12): involved in, TAS (occurs in microglial cell; part of cellular response to ATP) PMID:17299767; ISS (occurs in microglial cell; part of cellular response to ATP)
- PLXNA4 (plexin A4): involved in, IEA
- P2RX4 (purinergic receptor P2X 4): involved in, ISS (occurs in microglial cell; part of cellular response to ATP); IEA
- USP14 (ubiquitin specific peptidase 14): involved in, IMP PMID:19106094
- CYRIB (CYFIP related Rac1 interactor B): involved in, IMP PMID:30250061
- CXCR2 (C-X-C motif chemokine receptor 2): involved in, NAS PMID:37433790
- EFNB2 (ephrin B2): involved in, IDA PMID:12734395
- CXCR1 (C-X-C motif chemokine receptor 1): involved in, NAS PMID:37433790
- ADGRA2 (adhesion G protein-coupled receptor A2): involved in, ISS; IEA

Complexes and other annotated entities (2):
- CXCL8-CXCR1 receptor-ligand complex: involved in, NAS PMID:37433790
- CXCL8-CXCR2 receptor-ligand complex: involved in, NAS PMID:37433790

Further genes annotated to more specific terms (182):
C5AR2, CCR1, AKIRIN1, PRKD1, SERPINE1, TNFAIP6, MTUS1, DDT, SMAD3, IL6R, F3, CCL3, PDGFB, EDN3, ZNF580, PTPRO, RARRES2, NOVA2, KIF21A, DEFB131A, ROBO1, MIF, DPP4, STAP1, DAPK2,
IL34, CCL1, CXCL17, SCG2, PTK2B, CXCR3, KLRK1, APP, SMOC2, SLIT2, ROBO3, ROBO2, FGF2, AZU1, VEGFC, CCL5, TIRAP, NRP1, ELANE, ITGA2, FGFR1, IL23A, DUSP3, MCU, CXCL10,
MYCBP2, C3AR1, CCL21, PTK2, ADAM10, PDGFRA, PPM1F, RIN3, CCL7, DUSP1, BMPR2, SLC8B1, LGMN, NBL1, DSCAM, ANGPT2, KDR, WNK1, FPR2, TGFB1, EDN2, CXCL13, MET, IL16, MYO1F,
RAC1, F2RL1, HRG, S1PR1, AIF1, CTTN, CSF1R, CMKLR1, TUBB2B, HSPB1, VEGFB, PDGFD, NINJ1, THBS4, CSF1, CCL26, CCR7, MAPK3, F7, MSTN, XCL1, ANO6, DNM1L, ADAM17, MAPK1,
IL12A, NTF3, GREM1, BST1, PERP, NOTCH1, SWAP70, NEDD9, S100A7, DEFB124, CX3CR1, CALR, ATOH7, FGF4, HMGB1, CCN3, CDH13, CCL2, MIR149, OXSR1, STK39, CREB3, LYN, PGF, CCL19,
MOSPD2, MIR16-1, LGALS9, PRKD2, VEGFA, GPR183, CCL4, MDK, MIR223, CCR6, WNT5A, STX4, TREM2, PLA2G7, EDN1, CXCL12, S100A14, GAS6, IL6, NTRK3, JAM3, SLAMF8, GSTP1, MIR34A, YTHDF1,
CAMK1D, THBS1, STX3, CASR, MEGF8, FGF18, PTN, TRPV4, C5AR1, FGF1, MIR15A, NCKAP1L, CORO1B, RAC2, SPI1, PADI2, PTPN2, PDGFRB, MPP1, TMSB4X, CCR2, C1QBP, MIR424, TNFSF18, SLIT1,
SEMA5A, CD74, POU4F2, FGF16, VEGFD, RIPOR2, LPAR1
